Organism: Homo sapiens
Source: Enrichr library Jensen DISEASES
Set type: genes associated with a disease
Resource: http://diseases.jensenlab.org/

Genes (36):
CD40LG, IFNG, F3, F2, B2M, IL1B, NUDT15, CRP, TXNL1, CD19, NCAM1, CXCL8, IL6, TNF, CD52, USE1, IFNA2, ALB, SELL, IL2, CD2, TPMT, IFNA1, CD4, TP53,
IFNB1, ITGAM, MTOR, TRIM21, CD8A, ING3, CD5, CD79A, ITPA, ITGAX, IL10

Set: Leukopenia
